halothane
Homo sapiens, DSigDB

Evidence: ChEMBL activity

Targets (1):
- HSD17B10 (hydroxysteroid 17-beta dehydrogenase 10): Potency 39810.7 nM
